ETRAVIRINE
Homo sapiens, Probes & Drugs

Targets (23):
- ABCB1 (ATP binding cassette subfamily B member 1): cellular pActivity 5.12
- ABCC1 (ATP binding cassette subfamily C member 1 (ABCC1 blood group)): cellular pActivity 5.07
- ABCC2 (ATP binding cassette subfamily C member 2): cellular pActivity 5.11
- ABCC3 (ATP binding cassette subfamily C member 3): cellular pActivity 5.29
- ABCG2 (ATP binding cassette subfamily G member 2 (JR blood group)): cellular pActivity 5.22
- ADORA1 (adenosine A1 receptor): biochemical pActivity 4.65
- ADRA2A (adrenoceptor alpha 2A): biochemical pActivity 4.7
- CHRM1 (cholinergic receptor muscarinic 1): cellular pActivity 5.57
- CHRM2 (cholinergic receptor muscarinic 2): biochemical pActivity 4.65
- CYP1A2 (cytochrome P450 family 1 subfamily A member 2): biochemical pActivity 5.13
- CYP2C19 (cytochrome P450 family 2 subfamily C member 19): biochemical pActivity 6.3
- CYP2C9 (cytochrome P450 family 2 subfamily C member 9): biochemical pActivity 6.56
- CYP2D6 (cytochrome P450 family 2 subfamily D member 6 (gene/pseudogene)): biochemical pActivity 4.92
- CYP3A4 (cytochrome P450 family 3 subfamily A member 4): biochemical pActivity 4.38
- DRD1 (dopamine receptor D1): biochemical pActivity 5.34
- ERVW-4 (endogenous retrovirus group W member 4): inhibitor; biochemical pActivity 7.7; cellular pActivity 8.04; drug target
- ESR1 (estrogen receptor 1): biochemical pActivity 5.2
- GAG-POL: biochemical pActivity 6.43
- KCNH2 (potassium voltage-gated channel subfamily H member 2): biochemical pActivity 5.13; cellular pActivity 4.6
- OPRM1 (opioid receptor mu 1): biochemical pActivity 4.72
- PGR (progesterone receptor): biochemical pActivity 7.1
- PTGS1 (prostaglandin-endoperoxide synthase 1): biochemical pActivity 4.77
- SLC6A2 (solute carrier family 6 member 2): biochemical pActivity 5.23
